Relations of Homo sapiens KRT78 in curated interaction databases, through Pathway Commons

KRT78 interacts with ACE2 (BioGRID) [PMID 36057605]; ACTA2 (BioGRID) [PMID 33961781]; AGRN (BioGRID) [PMID 29872149]; BPTF (BioGRID) [PMID 33961781]; BRCA2 (BioGRID) [PMID 33961781]; C14orf119 (IntAct/BioGRID) [PMID 32296183]; CCDC8 (BioGRID) [PMID 24711643]; CDC42BPB (IntAct) [PMID 17353931]; CFTR (IntAct) [PMID 36012204]; CHD3 (BioGRID) [PMID 28977666]; CHD4 (BioGRID) [PMID 28977666]; COPS5 (IntAct/BioGRID) [PMID 21145461]; CRK (BioGRID) [PMID 19380743]; CUL2 (IntAct/BioGRID) [PMID 21145461]; CUL3 (IntAct/BioGRID) [PMID 21145461]; CYLD (BioGRID) [PMID 27591049]; DDX24 (BioGRID) [PMID 35864588]; DDX39B (BioGRID) [PMID 32989256]; DDX3X (BioGRID) [PMID 34445801]; DSN1 (BioGRID) [PMID 33961781]; EPPK1 (BioGRID) [PMID 33961781]; ESR1 (IntAct) [PMID 25604459]; ESR2 (IntAct) [PMID 25604459]; FAM83H (BioGRID) [PMID 33961781]; GABARAPL2 (IntAct) [PMID 20562859].
KRT78 interacts with HAUS5 (BioGRID) [PMID 33961781]; HDAC2 (BioGRID) [PMID 30737378]; HNRNPA1 (BioGRID) [PMID 25324306]; HSPA1A (BioGRID) [PMID 32687490]; HSPA1B (BioGRID) [PMID 32687490]; HSPA7 (BioGRID) [PMID 32687490]; HSPA8 (BioGRID) [PMID 32687490, 33961781]; IFFO1 (BioGRID) [PMID 33961781]; INA (BioGRID) [PMID 33961781]; IQCB1 (BioGRID) [PMID 21565611]; KNL1 (BioGRID) [PMID 33961781]; KRT14 (IntAct/BioGRID) [PMID 32296183]; KRT15 (IntAct/BioGRID) [PMID 32296183]; KRT16 (IntAct/BioGRID) [PMID 32296183]; KRT17 (BioGRID) [PMID 29859926]; KRT19 (IntAct/BioGRID) [PMID 32296183]; KRT25 (IntAct/BioGRID) [PMID 32296183]; KRT27 (IntAct/BioGRID) [PMID 32296183]; KRT31 (IntAct/BioGRID) [PMID 32296183]; KRT33B (IntAct/BioGRID) [PMID 32296183]; KRT34 (IntAct/BioGRID) [PMID 32296183]; KRT35 (IntAct/BioGRID) [PMID 32296183]; KRT36 (IntAct/BioGRID) [PMID 32296183]; KRT39 (IntAct/BioGRID) [PMID 32296183]; LATS1 (BioGRID) [PMID 35941108].
KRT78 interacts with LRRC31 (BioGRID) [PMID 33005030]; LRRK2 (IntAct) [PMID 31046837]; MAP1LC3B (IntAct) [PMID 20562859]; METTL14 (IntAct/BioGRID) [PMID 29507755]; MYC (BioGRID) [PMID 35013218]; MYCN (BioGRID) [PMID 35013218]; NDC80 (BioGRID) [PMID 33961781]; NUMA1 (BioGRID) [PMID 33961781]; PLEC (BioGRID) [PMID 33961781]; PPP2R2B (IntAct) [PMID 19156129]; QSER1 (BioGRID) [PMID 33961781]; RNF208 (BioGRID) [PMID 31862882]; RNF8 (BioGRID) [PMID 35831895]; RYBP (IntAct) [PMID 34316702]; SIRT2 (IntAct/BioGRID) [PMID 17353931]; SLC16A11 (IntAct) [PMID 28666119]; SRPK2 (BioGRID) [PMID 26167880]; STAU1 (BioGRID) [PMID 36232890]; STIL (BioGRID) [PMID 33961781]; TRIM54 (IntAct/BioGRID) [PMID 32296183]; TRIM67 (BioGRID) [PMID 36215168]; UCHL5 (BioGRID) [PMID 21800051]; USP11 (BioGRID) [PMID 33567341]; WTAP (IntAct/BioGRID) [PMID 29507755]; YWHAH (IntAct/BioGRID) [PMID 36931259].
KRT78 interacts with ZRANB1 (BioGRID) [PMID 35944360]; ZUP1 (BioGRID) [PMID 29563501].